# Citrullinemia

Organism: Homo sapiens
Source: Harmonizome dataset DisGeNET Gene-Disease Associations
Set type: disease
Association: gene-disease associations curated from genetic association studies
Measurement: genetic association by data aggregation from genome-wide association and other genetic association studies

An urea cycle disorder that involves the accumulation of ammonia in the blood. (Human Disease Ontology, DOID_9273)

Genes (7):
- AASS (aminoadipate-semialdehyde synthase)
- ARSD (arylsulfatase D)
- ASS1 (argininosuccinate synthase 1)
- OTC (ornithine transcarbamylase)
- PRMT7 (protein arginine methyltransferase 7)
- SLC25A13 (solute carrier family 25 member 13)
- SLC25A33 (solute carrier family 25 member 33)

Link: https://www.disgenet.org/browser/0/1/0/C4721769
